Organism: Homo sapiens
Source: CellMarker 2.0
Tissue: Brain
Condition: Glioblastoma

Marker genes (2):
- FUT4 (fucosyltransferase 4): reported as CD15; experiment (PMID 34836966)
- CEACAM8 (CEA cell adhesion molecule 8): reported as CD66b; experiment (PMID 33044746)

Cell type: Granulocyte, Brain, Glioblastoma
Cell Ontology: CL:0000094
Papers: Microglia/macrophages express alternative proangiogenic factors depending on granulocyte content in human glioblastoma. The Journal of pathology 2020 (PMID 33044746) | Neoadjuvant PD-1 blockade induces T cell and cDC1 activation but fails to overcome the immunosuppressive tumor associated macrophages in recurrent glioblastoma. Nature communications 2021 (PMID 34836966)
